microRNA: hsa-miR-28-3p
Species: Homo sapiens
Database: DIANA-TarBase v9

Targets supported by Chimeric fragments (5):
HOXA3, RPRD1A, SYNCRIP, TRIM35, VKORC1L1

Targets supported by Chimeric fragments, HITS-CLIP (2):
CBX4, PURA

Targets supported by Chimeric fragments, PAR-CLIP (1):
ARL5B

Targets supported by HITS-CLIP (608):
ARMCX1, KNTC1, ANKRD1, LIN7A, TRIM28, GPATCH11, KAT6A, TMEM116, NOS1AP, VCPIP1, SLC25A33, ZDHHC17, LMBRD2, RAB23, VLDLR, ACTR2, TECPR2, CXADR, CDK6, RAP2A, ZNF326, FOXK2, TMOD1, PHACTR4, SORBS2,
MED13, CPEB4, ZNF292, CCNJ, PGBD1, PTPRD, SLC30A6, OXCT1, GPBP1L1, NIPBL, IFIT1, TMEM168, PAPPA, SMAP1, CEBPA, JAZF1, FNDC3A, ENSG00000285708, GAP43, ENSG00000256646, TXNIP, ARHGAP12, PHF2, UBE2D2, FLT3,
TJP1, LAMP2, CEBPZ, RNF144B, NFIB, MDM2, RASGRF2, CLCN3, CANT1, GRM5, DACH1, ITGA2, MAP2, ENSG00000260342, FMN1, VAPA, LHFPL2, MYB, CCNH, DNAJC18, HYCC2, SYNE1, ALG9, GPRIN1, KIAA0232,
TRIM44, MTR, FBXL4, PTGS2, GMFB, ZRANB2, FBXO11, CLINT1, PALS2, PLXNA2, MBOAT2, ATP2B1, DCAF1, RBBP7, KATNAL1, EML4, UMPS, KIF1B, EEA1, FMC1-LUC7L2, ATF1, HS3ST5, SLC71A1, USP42, FUBP1,
RABGAP1, STAU1, PHIP, ENSG00000285827, WAC, DST, CHD3, DYRK2, CHRDL1, KBTBD4, MNT, MYO10, BTBD10, RLIM, IGSF3, KIAA0319, PTPRZ1, BAZ1A, EEF1AKMT2, TRPC4, CLVS2, LRRN3, RASGEF1A, USP14, SMDT1,
RC3H2, TMEM87B, SEPTIN6, ZPLD1, FN1, SON, DYNC1LI2, AP5B1, OBI1, GPATCH1, CHD9, BBS12, PRRG1, DYNC1H1, RANBP10, ROS1, XIAP, QRICH1, CHD1, RAN, KCNS2, EIF3E, LONRF1, NEO1, TTC19,
SMCR8, TF, GMNN, TMEM200C, GNAS, NEDD1, ANKIB1, CAMSAP2, ZFAND5, MAP4K4, SNAP91, MANBA, STRN, CSDE1, SMURF2, MSH6, PACS1, RAB7A, SINHCAF, CNOT6L, BFAR, LNPEP, CHORDC1, ZNF521, KSR2,
ETFA, LRP1, C17orf58, GSPT1, CCSER2, CLASP1, FOS, PCCA, PCDH7, ARHGAP42, IRF2BP2, KBTBD6, IARS2, TTN, RYR2, C3orf70, NKTR, POLR2E, ERAP1, CBX6, DEDD, SVEP1, OTUD7A, SNRNP48, CLSTN3,
PFKM, ALAS1, ASPDH, CLPX, NANS, BORCS7-ASMT, SESN3, TDG, BSN, VIRMA, P4HA1, TTC17, MFHAS1, GTF3C2, C7orf25, YAF2, NEK7, CDON, PTPN12, YTHDF1, MAML1, DPP8, ELOVL2, MAPKAPK5, ECPAS,
ASXL1, BRIP1, UBE2E2, PEX5, TANC2, HSPBAP1, AVIL, PLOD2, ABCA10, KIF5A, UTY, PPIG, AOX1, RAB22A, YIF1B, ST18, FGFR2, ENSG00000258539, ZNF536, PCF11, MARK1, RAB12, MSH3, H3C10, RBM12,
PAK2, NAA35, FNBP1L, DENND4A, PRKAA1, HERC4, DOCK9, STXBP5L, SUZ12, TOPBP1, ZCCHC7, SMCHD1, USP34, ITSN2, RAP2C, FKBP1C, DCUN1D4, KDM6A, SQOR, ZNF655, ARL6IP1, ITGA6, USP11, SUGP1, LBR,
SLC41A2, PSMC1, ENSG00000288710, AKAP6, CREBRF, MYO18A, NKX3-2, TARDBP, ANTXR2, CLDN1, REPS1, OSER1, ENSG00000288520, BCL2L2-PABPN1, TOGARAM1, MAP3K1, USP9X, RARS1, ABLIM1, SLC25A36, VPS50, TMEM184C, INVS, RFX1, DAG1,
TRAF7, ARL1, UBE3C, ENSG00000288698, INO80D, RNF145, PLEKHM1, HOOK3, ESRRG, PSMB7, WNK1, BRD10, GNAQ, KALRN, ENSG00000283761, RHOT1, ELOVL4, RALGAPB, PRKAG1, BAZ2B, VWA1, DCP1A, STAM, NSMAF, RAPGEF4,
RNPC3, DNAH6, WDFY3, GALK2, GRIN2A, AS3MT, GLRX3, LIN54, LGALS8, CLASP2, GTF2A1, TMEM33, VEGFA, SLF2, SLC4A7, DIMT1, TLE1, TRIO, SENP2, ARHGAP29, LAMB1, OSBPL11, GRAMD2B, EPN2, ACVR2A,
VPS4A, CRIPT, SEH1L, ADGRA3, ZBTB1, SDC2, ARNT, LOX, TCP1, CD47, MPC2, CNTNAP1, NR3C1, HDDC2, UBE2Q1, USP54, SHC1, CPEB2, YME1L1, SLIT2, SSRP1, ATL2, NOCT, FYN, GALNT9,
MEF2C, TRMT10C, PNRC1, YTHDC2, CYB561D1, DLX2, SLC5A3, IPCEF1, HLA-DRA, PHLPP2, ANAPC7, SRGAP3, ENSG00000268643, MEST, CRELD2, SRSF9, YWHAG, SREBF1, AGO4, SETDB2, FKBP1A, HK1, PSMD12, CCN3, SLC22A3,
PCNX1, RASGEF1C, MRPL42, TLCD4, KMT5B, NTRK2, NUP155, WAPL, NUDT4B, CAND1, FOXN3, MCTS1, PLPP4, SRPK1, MAPK8, BTRC, GPR37, XPOT, SPIN2A, CNOT9, TGFB2, CEP170, PRP4K, KPNA4, CNOT7,
AGFG1, TUG1, CNN3, TMTC3, NCOA3, NLGN3, NOTCH2, MYZAP, JPT1, LAMB2, TTC9, USP9Y, NISCH, ACOT11, ULK2, GCFC2, BLTP1, DOCK1, ETV1, G3BP2, KIF26B, WASHC5, OXSR1, GABRG2, SKP2,
WDR19, GBF1, CCNA2, USP40, COG7, SCN1A, DOCK3, MAPK1IP1L, CLIC4, DDR2, PIP5K1C, PPM1A, CASZ1, ANKRD10, NBEA, RINT1, NCKAP1, ZCCHC2, AGL, GPRASP1, VCAN, TRIM33, AKAP1, ZNF407, EIF2AK4,
RABL3, STIL, SERINC2, IGLON5, LARP1, DIXDC1, CHTOP, PSMD11, NSUN2, MADD, UBAP2L, DKK3, ASAP2, VPS13B, ATR, GSN, RASAL2, UBE3A, CHN1, ANKRD28, GSK3A, DUSP14, SMARCA5, UBE2H, CNOT6,
SCN3A, PTPRT, G6PD, HIKESHI, CTNND2, USP13, PPP1R12B, PKP4, ENSG00000260170, UROS, PRR14L, XYLT1, OGDH, ENSG00000260914, GLE1, MTMR1, NCOR1, HSPA9, GYPC, ENSG00000258529, ENSG00000285854, STMN2, YWHAQ, OGT, MAPK6,
PRDM4, SSBP2, BLTP3B, PPME1, PLCB4, RMI1, PHF12, DPF2, UBR2, RPL19, PCSK1, SCN8A, RRAGC, NPTX2, PCLO, FOXJ3, AFDN, AMMECR1L, TMEM129, FNIP2, MCTP1, ZYG11B, TMEM161B, LRRTM4, MLEC,
SIK3, DDAH1, FOXP1, SMURF1, SCRN1, FOLH1, LTA4H, PLAG1, VDAC2, FADS3, FNDC3B, NBAS, MAN2A2, LMO7, PDHB, SLC2A13, TRIP11, SPIDR, PIK3CB, ASH1L, UBR1, NIPSNAP3A, FTO, TTI1, AGAP2,
MED13L, TBC1D30, ETS2, CSTF3, GRAMD1B, PLEKHH2, SPAG9, EFR3A, DOCK7, PTBP3, GRM3, CRYBG3, TP53INP1, ENC1, SLC25A44, GOLGA5, PAM, TMEM35A, SMARCA2, PARD3, ATIC, PHTF2, XPR1, FIBP, NF1,
TRMT13, MAP3K3, RNF25, CRTC2, HCFC2, CACHD1, BPTF, EML1

Targets supported by HITS-CLIP, PAR-CLIP (133):
- DDX3X (DEAD-box helicase 3 X-linked)
- DCUN1D1 (defective in cullin neddylation 1 domain containing 1)
- ADNP (activity dependent neuroprotector homeobox)
- SRP68 (signal recognition particle 68)
- EIF5 (eukaryotic translation initiation factor 5)
- IFFO2 (intermediate filament family orphan 2)
- TET1 (tet methylcytosine dioxygenase 1)
- IARS1 (isoleucyl-tRNA synthetase 1)
- KMT2D (lysine methyltransferase 2D)
- XPO1 (exportin 1)
- HIPK2 (homeodomain interacting protein kinase 2)
- LTBP1 (latent transforming growth factor beta binding protein 1)
- UNKL (unk like zinc finger)
- MEX3A (mex-3 RNA binding family member A)
- TADA2B (transcriptional adaptor 2B)
- ZFP91 (ZFP91 zinc finger protein, atypical E3 ubiquitin ligase)
- FAM222B (family with sequence similarity 222 member B)
- INSIG1 (insulin induced gene 1)
- PIKFYVE (phosphoinositide kinase, FYVE-type zinc finger containing)
- DDX42 (DEAD-box helicase 42)
- FLNB (filamin B)
- NOP56 (NOP56 ribonucleoprotein)
- BICDL1 (BICD family like cargo adaptor 1)
- ABHD2 (abhydrolase domain containing 2, acylglycerol lipase)
- PDS5B (PDS5 cohesin associated factor B)
- EIF2B4 (eukaryotic translation initiation factor 2B subunit delta)
- INTS1 (integrator complex subunit 1)
- SPTBN1 (spectrin beta, non-erythrocytic 1)
- TMPO (thymopoietin)
- ITSN1 (intersectin 1)
- RFX7 (regulatory factor X7)
- SMG1 (SMG1 nonsense mediated mRNA decay associated PI3K related kinase)
- KMT2A (lysine methyltransferase 2A)
- ZFYVE21 (zinc finger FYVE-type containing 21)
- RPL27 (ribosomal protein L27)
- IRS1 (insulin receptor substrate 1)
- QSER1 (glutamine and serine rich 1)
- ACTL6A (actin like 6A)
- BCOR (BCL6 corepressor)
- NUP214 (nucleoporin 214)
- GSK3B (glycogen synthase kinase 3 beta)
- ZHX1 (zinc fingers and homeoboxes 1)
- MCM2 (minichromosome maintenance complex component 2)
- LATS1 (large tumor suppressor kinase 1)
- NUP160 (nucleoporin 160)
- FZD8 (frizzled class receptor 8)
- CKAP5 (cytoskeleton associated protein 5)
- ZBED6 (zinc finger BED-type containing 6)
- SP3 (Sp3 transcription factor)
- OSTC (oligosaccharyltransferase complex non-catalytic subunit)
- MED1 (mediator complex subunit 1)
- MAP1B (microtubule associated protein 1B)
- CPA4 (carboxypeptidase A4)
- NCOA1 (nuclear receptor coactivator 1)
- RNF19A (ring finger protein 19A, RBR E3 ubiquitin protein ligase)
- CDK5RAP3 (CDK5 regulatory subunit associated protein 3)
- HSP90AB1 (heat shock protein 90 alpha family class B member 1)
- SLC38A2 (solute carrier family 38 member 2)
- APLP1 (amyloid beta precursor like protein 1)
- FBXO38 (F-box protein 38)
- SET (SET nuclear proto-oncogene)
- ARID1A (AT-rich interaction domain 1A)
- FZD5 (frizzled class receptor 5)
- YWHAH (tyrosine 3-monooxygenase/tryptophan 5-monooxygenase activation protein eta)
- ATXN7L3B (ataxin 7 like 3B)
- CDK13 (cyclin dependent kinase 13)
- CTNNB1 (catenin beta 1)
- CREBBP (CREB binding lysine acetyltransferase)
- ACSL3 (acyl-CoA synthetase long chain family member 3)
- UCK2 (uridine-cytidine kinase 2)
- MTCL1 (microtubule crosslinking factor 1)
- KCTD15 (potassium channel tetramerization domain containing 15)
- UBN1 (ubinuclein 1)
- COX5B (cytochrome c oxidase subunit 5B)
- KDM3B (lysine demethylase 3B)
- LCOR (ligand dependent nuclear receptor corepressor)
- IPO9 (importin 9)
- SEC24A (SEC24 homolog A, COPII component)
- SQLE (squalene epoxidase)
- FUBP3 (far upstream element binding protein 3)
- XRCC5 (X-ray repair cross complementing 5)
- TSC22D2 (TSC22 domain family member 2)
- TMEM38B (transmembrane protein 38B)
- FAF2 (Fas associated factor family member 2)
- ELOVL5 (ELOVL fatty acid elongase 5)
- TET2 (tet methylcytosine dioxygenase 2)
- APP (amyloid beta precursor protein)
- NCAPD2 (non-SMC condensin I complex subunit D2)
- UQCRC2 (ubiquinol-cytochrome c reductase core protein 2)
- CASC3 (CASC3 exon junction complex subunit)
- HECTD1 (HECT domain E3 ubiquitin protein ligase 1)
- TENT4B (terminal nucleotidyltransferase 4B)
- JUP (junction plakoglobin)
- CNIH1 (cornichon family member 1)
- SIX4 (SIX homeobox 4)
- SRRM2 (serine/arginine repetitive matrix 2)
- YTHDF3 (YTH N6-methyladenosine RNA binding protein F3)
- NME1 (NME/NM23 nucleoside diphosphate kinase 1)
- KLC2 (kinesin light chain 2)
- ATP5F1B (ATP synthase F1 subunit beta)
- PPP1R15B (protein phosphatase 1 regulatory subunit 15B)
- PNISR (PNN interacting serine and arginine rich protein)
- LPCAT3 (lysophosphatidylcholine acyltransferase 3)
- WDR33 (WD repeat domain 33)
- KANSL1 (KAT8 regulatory NSL complex subunit 1)
- MATR3 (matrin 3)
- ATP9A (ATPase phospholipid transporting 9A)
- HDAC1 (histone deacetylase 1)
- ANKRD40 (ankyrin repeat domain 40)
- SETD5 (SET domain containing 5)
- PIM2 (Pim-2 proto-oncogene, serine/threonine kinase)
- UBR4 (ubiquitin protein ligase E3 component n-recognin 4)
- WASL (WASP like actin nucleation promoting factor)
- CLTC (clathrin heavy chain)
- RBBP6 (RB binding protein 6, ubiquitin ligase)
- NOL6 (nucleolar protein 6)
- PYGO1 (pygopus family PHD finger 1)
- HIF1A (hypoxia inducible factor 1 subunit alpha)
- DYRK1A (dual specificity tyrosine phosphorylation regulated kinase 1A)
- MINK1 (misshapen like kinase 1)
- KPNB1 (karyopherin subunit beta 1)
- MTA2 (metastasis associated 1 family member 2)
- PALM2AKAP2 (PALM2 and AKAP2 fusion)
- CAPRIN1 (cell cycle associated protein 1)
- WDR75 (WD repeat domain 75)
- FXR2 (FMR1 autosomal homolog 2)
- PABPN1 (poly(A) binding protein nuclear 1)
- HEG1 (heart development protein with EGF like domains 1)
- SAMD8 (sterile alpha motif domain containing 8)
- XPO7 (exportin 7)
- EZR (ezrin)
- ATP2A2 (ATPase sarcoplasmic/endoplasmic reticulum Ca2+ transporting 2)
- FBXO45 (F-box protein 45)

Targets supported by HITS-CLIP, PAR-CLIP, qCLASH (3):
TUBB4B, NUP153, UGCG

Targets supported by HITS-CLIP, qCLASH (6):
- SLC12A2 (solute carrier family 12 member 2)
- RPS6KA3 (ribosomal protein S6 kinase A3)
- KIF21A (kinesin family member 21A)
- SLC35F5 (solute carrier family 35 member F5)
- ANLN (anillin, actin binding protein)
- BAZ2A (bromodomain adjacent to zinc finger domain 2A)

Targets supported by PAR-CLIP (689):
AARS1, ABCC10, ABL2, ACACA, ACTB, ACTN4, ACVR2B, ADAMTSL5, ADCY1, ADD3, ADGRL2, ADORA2B, AEN, AFF4, AGO2, AGRN, AHDC1, AHNAK, AK2, AKAP11, AKAP12, AKAP8L, ALDH1A3, ALDH3A2, ALG1,
ANKRD11, ANXA2, AP1G1, AP3D1, AR, ARAF, ARAP2, ARF6, ARFIP2, ARHGAP17, ARHGAP18, ARHGAP33, ARHGAP5, ARHGEF10, ARHGEF11, ARHGEF6, ARIH1, ARK2N, ATF7, ATG101, ATP6V0E2, ATXN1L, ATXN7-1, ATXN7L3, AVL9,
B4GALNT1, BACE1, BACH1, BAG6, BAZ1B, BBS10, BBX, BCAP31, BCAT1, BCL2L1, BCL2L11, BCL9L, BCORL1, BICD2, BMAL1, BMI1, BMP8B, BORCS6, BRCC3, BRPF3, BZW1, C11orf58, C2orf76, C3orf38, C5orf24,
C9orf152, CAP1, CAPN7, CASKIN2, CASP10, CASP3, CASP7, CAV2, CBL, CCND1, CCNG2, CCNT2, CCT4, CDC16, CDK12, CDK4, CDK9, CDKN1A, CDKN2AIP, CDS2, CDYL, CELSR2, CELSR3, CEMIP2, CENPF,
CENPO, CEP97, CERS2, CERS6, CHCHD3, CHD8, CHMP6, CHST12, CKAP2, CLDND1, CLEC16A, CLUH, CMIP, CMPK1, CNNM3, COG8, COL12A1, COL6A2, CSNK1D, CSTF1, CTBP1, CTNNBIP1, CTNND1, CUEDC2, CUL9,
CX3CL1, CYB561, CYB561A3, CYB5R3, CYFIP2, CYTH3, DAXX, DAZAP1, DBN1, DCAF7, DCK, DCUN1D3, DDA1, DDB1, DDIT3, DDX17, DDX21, DENND1B, DISP2, DMPK, DNAJB11, DNAJB12, DNAJC14, DNAJC2, DNAJC7,
DNMT1, DOT1L, DPH1, DSG2, DTL, DUSP11, DUSP12, DUSP6, DUSP7, E2F3, EDC4, EED, EEF1A2, EEF1G, EEF2, EGLN2, EHD1, EHMT2, EID1, EIF2A, EIF3B, EIF3D, EIF3I, EIF4A2, ELOA,
ELOF1, ENAH, ENPP2, ENSG00000198211, EP400, EPM2AIP1, ERF, ERGIC1, ERI3, ERLIN1, ERP29, EXOC6B, EXOSC10, EXPH5, EXTL3, F11R, F2RL1, FADS1, FAM168B, FAM193A, FAM216A, FAM50A, FASN, FBXL3, FBXO28,
FBXO42, FGFRL1, FHIP1B, FHOD3, FKBP4, FLNA, FOXJ2, FRS2, FSCN1, FXR1, GABPB1, GALNT2, GATA3, GDI1, GINS1, GLIS2, GLRX2, GLYR1, GMEB2, GNL2, GORAB, GOT1, GPI, GPR179, GPSM2,
GRPEL1, GRWD1, GTF3C4, GTF3C5, HAPSTR1, HAS3, HASPIN, HAX1, HDGF, HDLBP, HEATR1, HERC1, HGS, HINT1, HIP1, HIVEP1, HM13, HMGXB4, HNRNPD, HNRNPK, HNRNPLL, HNRNPU, HOXB13, HS6ST2, HSPA12B,
HSPA13, HSPA5, HSPA8, HTT, HUWE1, ICE1, IDH3B, IL10RB, IL6R, ILF3, INPP4A, INPPL1, IP6K1, IPO7, IQGAP1, IQGAP3, IRS2, ITPRIPL1, JMJD1C, KAT5, KCNC4, KCNJ5-AS1, KCNN3, KCTD20, KDM4A,
KHSRP, KIDINS220, KIF1C, KIRREL1, KLC1, KLF10, KLF5, KLF7, KLHDC3, KNL1, KPNA2, KREMEN2, KRI1, LDB1, LDHB, LDLR, LEPROT, LIF, LIMA1, LINC02693, LIPA, LMNB2, LMO3, LOC128125822, LPGAT1,
LRP12, LRRC8A, LRRK1, LSG1, LSM6, LZTS3, MAD2L1BP, MAFF, MAGOH, MAL2, MAP2K1, MAP3K2, MAP4K2, MAPKAPK2, MARVELD2, MASTL, MAZ, MBD5, MBD6, MCL1, MCM9, MDH2, MDN1, MECP2, MED14,
MED15, MEN1, MFAP1, MFSD6, MGA, MISO1, MKI67, MLLT1, MLLT6, MLX, MOB1A, MSANTD4, MT-ATP6, MTCL2, MTDH, MTMR4, MTPN, MTSS2, MXD4, MYH9, MYL6, MYNN, MYO1G, MYO9B, MYOF,
MYSM1, NAA15, NACC2, NAGK, NCKAP5L, NCKIPSD, NDEL1, NELFCD, NFE2L1, NHLRC2, NIBAN2, NID1, NKIRAS2, NOLC1, NOP9, NSD1, NUDT9, NUMA1, NUP210, NUP62, NUP98, NUPR1, NUSAP1, OAS3, OAZ2,
ODC1, OS9, PABPC1, PABPC4, PAK5, PATZ1, PCDH19, PCDHGA10, PDCD11, PDLIM1, PEA15, PER3, PEX13, PFDN1, PFDN2, PGAP2, PGRMC2, PHAX, PHF1, PHF20, PHF20L1, PHF6, PHGDH, PHRF1, PIEZO1,
PIM3, PIP4K2A, PITX2, PKM, PKP3, PLEC, PLEKHB2, PMEPA1, PMF1, PMPCA, PNKD, PNPO, POLR2K, POLR3C, POLRMT, POMT2, PPP1R10, PPP1R12A, PPP1R12C, PPP2R1A, PPP2R1B, PPP2R2A, PPP4C, PPP4R3A, PPP6C,
PPT1, PRKCSH, PRPF38A, PRPF8, PRPS1, PRRC2C, PRUNE1, PSEN1, PSMC3IP, PSMD2, PSMG4, PTAR1, PTDSS1, PTOV1, PTPN14, PUM2, QTRT2, R3HDM1, RAB11B, RAB14, RAB21, RAB3GAP1, RAC1, RACGAP1, RAD21,
RAI1, RANGAP1, RARA, RBM14, RBM22, RER1, REST, RETREG3, RFTN1, RGMA, RHOC, RHOU, RIC1, RIF1, RMP64, RNASET2, RNF167, RNF187, RNF216, RNF38, RO60, RPA2, RPL32, RPL7A, RPL8,
RPL9, RPN1, RPS15A, RPS4X, RPTOR, RREB1, RRP12, RTL6, RUVBL1, S100PBP, SACK1A, SACK1H, SBNO1, SCAF4, SCD, SCN2A, SDHC, SEL1L, SELENOH, SELENON, SERP1, SERPINH1, SERTAD1, SETD2, SF3B2,
SFT2D2, SFXN4, SIPA1L3, SIRT1, SKP1, SLAMF1, SLC16A1, SLC16A3, SLC20A1, SLC25A42, SLC2A1, SLC2A4RG, SLC35A3, SLC35B2, SLC38A1, SLC38A5, SLC39A6, SLC39A7, SLC5A6, SLC68A1, SLC7A1, SLC7A5, SLX4, SMAD5, SMARCA4,
SMC1A, SMPDL3B, SMUG1, SND1, SNN, SNRK, SNRPF, SNRPG, SNX8, SOCS4, SOCS7, SOS1, SOS2, SP1, SPAG5, SPECC1L, SPEN, SPIN1, SPINT1, SPPL3, SPTLC2, SPTLC3, SRA1, SRCAP, SRPRA,
SRSF8, SS18L1, SSR1, STARD4, STARD9, STAT6, STT3A, SUCO, SWAP70, SYDE1, TAB2, TAB3, TAF9, TAGLN, TAOK3, TAP1, TBR1, TCF20, TEAD1, TEX10, TEX264, TFAM, TFRC, TGFBI, TGM2,
THOP1, THRAP3, THUMPD3, TIAM1, TM9SF4, TMBIM6, TMED2, TMED8, TMED9, TMEM120B, TMEM132A, TMEM161A, TMEM201, TMEM258, TMEM267, TMEM43, TMEM45A, TMOD3, TNFRSF10A, TNFRSF10D, TNIP1, TNPO1, TNRC6A, TOMM22, TOMM6,
TP53I11, TPR, TPRA1, TPT1, TRABD, TRAP1, TRIM3, TRMT112, TRPS1, TSC22D1, TSN, TTBK2, TTC33, TTYH3, TUBB, TUBG1, TUBGCP4, TULP4, UBAP1, UBB, UBE4A, UBN2, UBP1, UBQLN1, UBR5,
UBTF, UFC1, UGP2, UHMK1, UPF1, UQCRFS1, UQCRH, UQCRHL, USP22, USP44, USP53, UTP23, VIM, VMA21, VPS37C, VSIR, VWDE, WASF2, WDR1, WIPF2, WNT16, WNT3A, WWC1, XAB2, YAP1,
YEATS4, YIPF5, YOD1, YPEL3, YY1, ZBTB20, ZBTB21, ZBTB4, ZC3H13, ZC3H18, ZC3H3, ZC3HAV1, ZCCHC14, ZDHHC5, ZDHHC7, ZEB1, ZFHX3, ZKSCAN1, ZKSCAN7, ZMAT5, ZNF101, ZNF121, ZNF160, ZNF213, ZNF217,
ZNF254, ZNF264, ZNF282, ZNF45, ZNF460, ZNF490, ZNF574, ZNF662, ZNF664, ZNF791, ZNF800, ZNF827, ZNFX1, ZSCAN20

Targets supported by PAR-CLIP, qCLASH (12):
RPL23 HNRNPA2B1 MAP1S VCP SNTB2 HDGFL2 TOPORS DNAJA2 PDXK ZNF207 HIF1AN KITLG

Targets supported by qCLASH (35):
- ACIN1 (apoptotic chromatin condensation inducer 1)
- AFG3L2 (AFG3 like matrix AAA peptidase subunit 2)
- AKAP10 (A-kinase anchoring protein 10)
- ALG3 (ALG3 alpha-1,3- mannosyltransferase)
- API5 (apoptosis inhibitor 5)
- ASB1 (ankyrin repeat and SOCS box containing 1)
- CTNNAL1 (catenin alpha like 1)
- DCTPP1 (dCTP pyrophosphatase 1)
- DNM1L (dynamin 1L)
- EDEM1 (ER degradation enhancing alpha-mannosidase like protein 1)
- EEF1B2 (eukaryotic translation elongation factor 1 beta 2)
- EIF4H (eukaryotic translation initiation factor 4H)
- FLII (FLII actin remodeling protein)
- FNBP4 (formin binding protein 4)
- HIC1 (HIC ZBTB transcriptional repressor 1)
- HMGB2 (high mobility group box 2)
- INTS9 (integrator complex subunit 9)
- LHX1 (LIM homeobox 1)
- LONP2 (lon peptidase 2, peroxisomal)
- MACF1 (microtubule actin crosslinking factor 1)
- MSI2 (musashi RNA binding protein 2)
- MT-CO3 (mitochondrially encoded cytochrome c oxidase III)
- MT-ND4 (mitochondrially encoded NADH dehydrogenase 4)
- MT-ND5 (mitochondrially encoded NADH dehydrogenase 5)
- MYC (MYC proto-oncogene, bHLH transcription factor)
- PPIL4 (peptidylprolyl isomerase like 4)
- PRELID3B (PRELI domain containing 3B)
- PSMB6 (proteasome 20S subunit beta 6)
- SDC1 (syndecan 1)
- SRXN1 (sulfiredoxin 1)
- SYF2 (SYF2 pre-mRNA splicing factor)
- TOP2A (DNA topoisomerase II alpha)
- UBAC2 (UBA domain containing 2)
- VPS35 (VPS35 retromer complex component)
- WBP4 (WW domain binding protein 4)
